Gene set: RH-18
Species: Homo sapiens
Database: Harmonizome dataset GDSC Cell Line Gene Expression Profiles
Description: Human rhabdomyosarcoma cell line. (BRENDA Tissue and Enzyme Source Ontology, BTO_0005380)
Set type: cell line
Association: gene-cell line associations by differential expression of gene across cell lines
Measurement: gene expression by microarray

High expression (257):
FRS2, CCT2, MYF5, MYH8, MYF6, TNNI2, NUP107, YEATS4, FMO1, TNNT3, ACVR2A, TNNC2, SIRT2, TNNI1, HSPB3, TNNT2, SEPTIN7, ATP2A1, MDM2, MSTN, TMEM106C, CLCN5, ACTC1, ITGB1BP2, CREBBP,
MYBPH, ZNF556, MYL11, CAV3, CCNT1, QTMAN, KLHL41, MYL1, CASQ2, SLC38A6, MYH3, TTN, ADCY6, DES, PVALB, MYL4, SEPTIN4, RAPSN, CHRND, DLEU2, DOCK1, NCOA1, SLC35E3, MYOG, ISLR,
VGLL3, SGCA, PHF14, CDO1, SMPX, IGF2, CDH15, COL21A1, CPM, LMO7, CKM, SYNPO2L, MYOZ2, PTPRD, ACTL7A, NDUFA10, HIF3A, GAL3ST4, FXYD1, RYR1, OXA1L, CHRNB1, MYOT, ZNF106, SMC6,
CAPN6, IGF2-AS, PYGM, RASSF4, ACTN2, PRKG1, PDLIM3, THOC6, BBS9, FBLN5, TTI1, LAMA2, NEB, CHRNA1, MYBPC1, SLC26A10P, CDK4, COL2A1, GINS1, METTL8, EDN3, TWSG1, GLI1, LORICRIN, GPC3,
SELENOW, LRRC17, AGTR2, ENO3, TSPAN12, FMR1, PAX1, SLN, ZNF428, IL1RAPL2, XRCC1, MRPS28, MEST, FOXO1, PITX2, CDK8, LSP1, IDH3B, CNGA3, BIN1, ADCY9, TPX2, KIF20B, NELFCD, RHO,
TSPAN9, DCN, RGR, B3GALT2, IFT52, PRDX6, FBN2, CAP2, CACNG1, C1QTNF3, COX6A2, MEOX2, COL3A1, SOSTDC1, ADCY10, TNNC1, TEK, PRIM2, HRC, JMJD1C, PITX3, REEP1, SNN, FLNC, OR7E19P,
GFRA3, TBX1, PAX7, GLYR1, CAMK2A, TBX4, MARS1, MED6, PEG3, OS9, COL26A1, PCDHGC3, DYNC1I2, EDA, HNRNPM, NAA16, DTX3, NOP56, SKP2, DUSP13B, MAP3K7, CXCL12, ARHGAP28, IFNA10, CST8,
NFKBIB, ZIC1, TTC3, CCND2, CTNNBL1, SEMA3A, LSM14B, COL15A1, LYRM4, CYP7A1, ASIC4, BMPR1A, ARFRP1, SACS, VASH1, SEMA3D, CLEC4M, NOD1, ICAM4, OPCML, CASD1, ATP1B4, MYBPC2, SEPHS1, TIA1,
VASH2, PARP2, CDK6, LDHAL6B, KATNA1, SNHG14, NYX, PPFIA4, SPATS2L, GLP1R, ZNF3, FBL, SIX1, PJA1, OLFML2B, ARPP21, MYH7B, POLR2J, AFF3, SGCG, ZNF423, CPA1, KCTD5, ZIM2, VPS13B,
RCBTB2, ACAA2, KCNC1, SNRPN, H4C13, SRBD1, PRLH, FBXL12, CSTF2T, OCLM, SNRPB2, ELP3, OLFML1, MAP1LC3C, MSC, COL14A1, ZNF146, RBFOX1, MED9, RBM39, LRRTM4, CEP41, APOL5, PPP5C, SUPT20H,
NDC80, AMPD1, GLI3, ZNF93, ZSCAN32, GJA10, SRPK3

Low expression (159):
OFD1, DDX31, VPS13A, AFF2, RRP8, GAPVD1, MTRR, LRP10, SLC25A20, RPP21, ATP6V0B, TAPBP, SOX5, PPP6C, APOL6, TOR1A, CINP, WBP2, TBC1D9B, MAGI2, CD2AP, MED8, AGBL2, AFF1, DUS1L,
MTF1, ATP13A3, DENND1A, IRF2, PLEKHB2, NR4A2, PEX11A, NFAT5, TSC22D4, DCAF8, ASB6, CERS2, RAB5A, UBAP1, PDLIM5, ANAPC2, TKT, SAT1, MAPK3, SIRT6, TTC27, CLDN3, NPLOC4, MTX1, TDRD7,
SURF1, PRR14, CFLAR, ATP13A2, SFTPC, SPAG4, SLC25A44, CASP8, GORASP1, SEC16A, UBE2K, UBAC1, NME6, MT1H, MLLT3, ALB, NLRX1, NME3, PNKP, GFOD1, SMPD2, ZDHHC3, B3GAT3, FURIN, NR2F1,
ZNF268, PDS5A, UBE2D3, LAX1, PNPO, VGLL4, RPS6KA1, HHIPL2, OPLAH, KIAA1217, ZNF205, TPRA1, EIF4G1, POLDIP2, FADD, RXYLT1, PGM1, IFI35, GOLGA2, TXN, CD70, SLC35F2, CDIPT, FAM120A, TGM4,
ATXN7, GTPBP2, FPGS, EBP, STATH, TRPC5, ARFIP2, PLS1, LIN7C, PCLO, TMED3, PPIE, CMTM6, TAP2, ORMDL2, NR1D2, EEIG1, MRPS2, RAB35, MAN2B2, TMBIM6, C1RL, RNF4, TRIM14, PCDHA5,
RAB40B, LYN, EDEM1, ZNF274, FHOD1, KRT6B, ERMP1, RAB1B, USF2, NECAP2, RNF7, ATR, CACNA1C, HLA-DMA, JTB, CLCN3, RBL2, HDGF, MSMO1, UBXN4, ALAS1, CAMK2B, H2AC13, PTTG2, AGFG2,
BCAP31, ADAR, TBC1D10B, MNX1, TSGA10, FCGR2A, SLC75A1, SLC67A1, AGA
